heart disease
Homo sapiens, Rat Genome Database disease ontology annotations

A cardiovascular system disease that involves the heart.

Identifier: DOID:114
Synonyms: cardiac disease; cardiac diseases; heart diseases
Parent terms: is a thoracic disease; is a cardiovascular system disease
Child terms with annotated genes: hereditary systemic amyloidosis 1 (2); cardiomyopathy (1141); endocardium disease (49); pericardium disease (11); chronic atrial and intestinal dysrhythmia (1); FICUS syndrome (1); GM1 gangliosidosis type 1 (3); immunoglobulin light chain amyloidosis (3); agenesis of corpus callosum, cardiac, ocular, and genital syndrome (1); lethal congenital glycogen storage disease of heart (1); heart conduction disease (314); endocarditis (1); hypertensive heart disease (2); cystic echinococcosis (6); congenital heart disease (1056); heart valve disease (558); congestive heart failure (584); Cardiac Arrhythmias (687); High Cardiac Output (1); NEURODEVELOPMENTAL-CRANIOFACIAL SYNDROME WITH VARIABLE RENAL AND CARDIAC ABNORMALITIES (2); Cardiac Fibrosis (62); Cardiomegaly (744); Ventricular Outflow Obstruction (411); Heart Rupture (2); Cardiac Output, Low (3); Heart Neoplasms (4); Myocardial Ischemia (969); Acute Heart Injury (4); myocardial stunning (4); heart aneurysm (7); toxocariasis (3)
Further genes annotated only to more specific terms: 2782
Evidence codes: EXP inferred from experiment; IAGP association of genotype and phenotype; IDA direct assay; IEP expression pattern; ISO sequence orthology; ISS sequence or structural similarity

Genes annotated directly (94):
- MTR (5-methyltetrahydrofolate-homocysteine methyltransferase): IAGP PMID:15202865
- LIPE (lipase E, hormone sensitive type): ISO PMID:18413675
- PPARGC1A (PPARG coactivator 1 alpha): ISO PMID:23533487
- TGFB1 (transforming growth factor beta 1): IEP PMID:15938827
- CYBA (cytochrome b-245 alpha chain): EXP from CTD PMID:16330681
- MIR21 (microRNA 21): EXP from CTD PMID:29355689
- UNC45B (unc-45 myosin chaperone B): EXP from CTD PMID:17189627
- CYP11B1 (cytochrome P450 family 11 subfamily B member 1): ISO PMID:15364804
- NPPA (natriuretic peptide A): IEP PMID:12916000; IEP PMID:26597775
- SCO1 (synthesis of cytochrome C oxidase 1): EXP from CTD PMID:23345593
- CP (ceruloplasmin): ISO PMID:19188839
- SFRP1 (secreted frizzled related protein 1): EXP from CTD PMID:30377735
- CRP (C-reactive protein): EXP from CTD PMID:17388968; IDA PMID:11857055
- ATP2A2 (ATPase sarcoplasmic/endoplasmic reticulum Ca2+ transporting 2): EXP from CTD PMID:19328205; ISO PMID:23458196
- MYH6 (myosin heavy chain 6): IAGP from ClinVar PMID:20215591
- CYP11B2 (cytochrome P450 family 11 subfamily B member 2): ISO PMID:15364804
- IL18 (interleukin 18): ISO PMID:20644901
- AGT (angiotensinogen): EXP from CTD PMID:19373235
- ABCC1 (ATP binding cassette subfamily C member 1 (ABCC1 blood group)): EXP from CTD PMID:16330681
- SOX4 (SRY-box transcription factor 4): ISO PMID:9815146
- IDUA (alpha-L-iduronidase): treatment, ISO PMID:33145772
- RAC2 (Rac family small GTPase 2): EXP from CTD PMID:16330681
- THBS1 (thrombospondin 1): ISO PMID:16630453
- CASP12 (caspase 12 (gene/pseudogene)): ISO PMID:28825094
- OGG1 (8-oxoguanine DNA glycosylase): EXP from CTD PMID:21873502
- RYR2 (ryanodine receptor 2): IAGP from ClinVar PMID:17576681; ISS from MouseDO
- GLUL (glutamate-ammonia ligase): disease progression, IAGP PMID:26395743
- XDH (xanthine dehydrogenase): EXP from CTD PMID:17217956
- MYH7 (myosin heavy chain 7): IEP PMID:26597775
- SOD3 (superoxide dismutase 3): IDA PMID:16014615; IDA PMID:16840738
- TH (tyrosine hydroxylase): EXP from CTD PMID:9822156
- ALDH2 (aldehyde dehydrogenase 2 family member): ISO PMID:20957334
- MUC1 (mucin 1, cell surface associated): IEP PMID:19856476
- GCG (glucagon): EXP from CTD PMID:3277781
- RARG (retinoic acid receptor gamma): EXP from CTD PMID:26237429
- SLC4A3 (solute carrier family 4 member 3): EXP from CTD PMID:16844662
- HDAC3 (histone deacetylase 3): EXP from CTD PMID:18625706
- PLN (phospholamban): treatment, ISO PMID:23458196
- TIMP1 (TIMP metallopeptidase inhibitor 1): EXP from CTD PMID:23558518; ISO PMID:19134282
- UTS2 (urotensin 2): susceptibility, IEP PMID:16508659
- PRKACA (protein kinase cAMP-activated catalytic subunit alpha): IAGP from ClinVar PMID:25741868
- CSF3 (colony stimulating factor 3): EXP from CTD PMID:19429242
- PTPN11 (protein tyrosine phosphatase non-receptor type 11): IAGP from ClinVar PMID:11992261
- ALB (albumin): EXP from CTD PMID:24309158 | disease progression, IEP PMID:15850960
- FOXF1 (forkhead box F1): IAGP from ClinVar PMID:25741868
- ITGB3 (integrin subunit beta 3): IAGP from ClinVar PMID:25741868
- S1PR2 (sphingosine-1-phosphate receptor 2): EXP from CTD PMID:16844662
- SLC6A4 (solute carrier family 6 member 4): IAGP PMID:10381332; ISO PMID:16380550
- PPP2CA (protein phosphatase 2 catalytic subunit alpha): EXP from CTD PMID:15247211
- SPP1 (secreted phosphoprotein 1): EXP from CTD PMID:23558518
- EPO (erythropoietin): EXP from CTD PMID:16707910
- TNNI3 (troponin I3, cardiac type): EXP from CTD PMID:19549929
- MTRR (5-methyltetrahydrofolate-homocysteine methyltransferase reductase): IAGP PMID:15612980
- NCF4 (neutrophil cytosolic factor 4): EXP from CTD PMID:16330681
- A2M (alpha-2-macroglobulin): IEP PMID:20005173
- CASP8 (caspase 8): ISO PMID:28825094
- SIRT1 (sirtuin 1): EXP from CTD PMID:23217256
- PNPLA2 (patatin like domain 2, triacylglycerol lipase): EXP from CTD PMID:21585347
- EP300 (EP300 lysine acetyltransferase): IAGP from ClinVar; ISO PMID:18697823
- TNNT2 (troponin T2, cardiac type): EXP from CTD PMID:17848144
- PTGIR (prostaglandin I2 receptor): EXP from CTD PMID:16154102
- NPPB (natriuretic peptide B): EXP from CTD PMID:18004637; IEP PMID:22038201; IEP PMID:22087201; 1 more
- MIR34A (microRNA 34a): EXP from CTD PMID:25448438
- CYP1A1 (cytochrome P450 family 1 subfamily A member 1): ISO PMID:23391631
- VEGFA (vascular endothelial growth factor A): EXP from CTD PMID:16844662
- PON1 (paraoxonase 1): EXP from CTD PMID:28396702
- KCNA5 (potassium voltage-gated channel subfamily A member 5): IAGP from ClinVar PMID:22402074
- NPPC (natriuretic peptide C): ISO PMID:10828832
- BAX (BCL2 associated X, apoptosis regulator): ISO PMID:19820199
- ADRA2A (adrenoceptor alpha 2A): EXP from CTD PMID:16844662
- HSPB6 (heat shock protein family B (small) member 6): EXP from CTD PMID:18948619
- EDN1 (endothelin 1): ISO PMID:16810072
- JAK2 (Janus kinase 2): treatment, ISO PMID:23404057
- ABCC2 (ATP binding cassette subfamily C member 2): EXP from CTD PMID:16330681
- TCF4 (transcription factor 4): EXP from CTD PMID:16844662
- GSK3B (glycogen synthase kinase 3 beta): treatment, ISO PMID:28440874
- APEX1 (apurinic/apyrimidinic endodeoxyribonuclease 1): EXP from CTD PMID:22262564
- MAPK14 (mitogen-activated protein kinase 14): ISO PMID:19617408
- CASP9 (caspase 9): ISO PMID:15805231; ISO PMID:28825094
- ABCB1 (ATP binding cassette subfamily B member 1): ISO from CTD PMID:16844662
- ATP5ME (ATP synthase membrane subunit e): EXP from CTD PMID:16844662
- STAT3 (signal transducer and activator of transcription 3): treatment, ISO PMID:23404057
- HADHB (hydroxyacyl-CoA dehydrogenase trifunctional multienzyme complex subunit beta): EXP from CTD PMID:17116638
- PSMA2 (proteasome 20S subunit alpha 2): EXP from CTD PMID:16844662
- LTBP4 (latent transforming growth factor beta binding protein 4): ISO PMID:12208849
- HDAC1 (histone deacetylase 1): EXP from CTD PMID:18625706
- RETN (resistin): IEP PMID:15670203
- CASP3 (caspase 3): ISO PMID:28825094
- MT2A (metallothionein 2A): EXP from CTD PMID:16144979
- ATP5PF (ATP synthase peripheral stalk subunit F6): EXP from CTD PMID:16844662
- MEIS1 (Meis homeobox 1): IEP PMID:26597775
- B2M (beta-2-microglobulin): EXP from CTD PMID:16844662
- BSN (bassoon presynaptic cytomatrix protein): EXP from CTD PMID:16844662
- FBN1 (fibrillin 1): ISS from MouseDO
